# Hemangioma

Organism: Homo sapiens
Source: Enrichr library DisGeNET
Set type: genes associated with a disease
Resource: https://www.disgenet.org

Genes (100):
SETD2 TIMP2 KDR ANGPT1 CD34 FLT4 CTSA TSC2 PCNA TSC1 SEC23B KRAS SLC2A1 CLU WT1 LEP TEK HRAS IGF2R COL18A1 IDH1 FYRD1 IGF2-AS KIF1B ENG
DKK1 FLT1 LYVE1 HSD17B2 PTEN TFAP2A SDHB FGFRL1 NOS3 CYP26C1 DKK3 ADRB2 MT-CYB PROM1 HIF1A IGF2 KRIT1 NTRK1 JAG1 RN7SL263P NSD2 VHL NRAS ERG DPM1
HMGA1 C1GALT1C1 CTBP1 FOS PDPN ADRB3 GNAQ ADRB1 THY1 GATA1 MMP2 FGF2 THBS1 RET ARID1B CD14 EMCN EPHB2 LETM1 MIR143 NFKB1 SERPINF1 MIR132 ANGPT2 SDHD
NELFA NRP2 IDH2 CCND1 THBD AKT1 AGGF1 PNPLA2 NDC80 TBL1XR1 ITGB1 VPS51 TGFB1 ANG GPC6 IGFBP3 MAPK1 MTOR PECAM1 PTPRC PTPA CPLX1 MIR130A VEGFC VEGFA
